Organism: Homo sapiens
Source: Enrichr library UK Biobank GWAS v1
Set type: genes mapped to variants associated with a trait
Resource: https://www.ukbiobank.ac.uk/tag/gwas/

Genes (23):
NPLOC4, SLC24A3, SOX2, OCA2, CASZ1, CDKN2B, METRNL, KRTCAP2, CASP7, CDC42BPA, TPCN2, CDKN2C, ELAVL4, IGFBP3, PSMD13, AIF1, WWP2, ANKRD34C, CYB5R3, SCGB1C1, BMP3, POU3F2, JAG1

Set: Disorders of lens H7 LENS
